Curated Gene Ontology annotations of one organism
Evidence codes: ISS sequence or structural similarity

mitochondrial inner membrane (cellular component, GO:0005743)
- MT-CYB (Cytochrome b): located in, ISS

Organism: Heteromys spectabilis
